Organism: Xenopus tropicalis
Source: Alliance of Genome Resources disease annotations
Evidence codes: IEA electronic annotation

Associated genes (1):
- rad51 (RAD51 recombinase): implicated via orthology, IEA based on RAD51 (Hsa)

Disease: mirror movements 2
A congenital mirror movement disorder that has material basis in heterozygous mutation in the RAD51 gene on chromosome 15q15.
Identifier: DOID:0070637
Synonyms: MRMV2
Parent terms: is a autosomal dominant disease; is a congenital mirror movement disorder; is a Dyskinesias
